PMC2679904__F1
Homo sapiens, Harmonizome dataset PFOCR Pathway Figure Associations 2023

TLR mediated signaling (Pathway Figure Optical Character Recognition, )

Study: PMC2679904
Link: https://pfocr.wikipathways.org/figures/PMC2679904__F1.html
Set type: pathway

Genes (11):
TRAF6, IRAK4, IRF3, TAB3, TIRAP, TRAF3, IRF2, IRAK1, TAB2, MYD88, TBK1
